Organism: Homo sapiens
Source: Harmonizome
Statements describing functions of genes distilled from biomedical publications

s225: ATM, ATR, XRCC3
erqc: CDH1, GNRHR, SYVN1
  A subcompartment of the endoplasmic reticulum in which proteins with improper or incorrect folding accumulate. Enzymes in this compartment direct proteins with major folding problems to translocation to the cytosol and degradation, and proteins with minor folding problems to the ER, to interact with chaperon proteins. (Gene Ontology, GO_0044322)
sho: PRNP, REN, SPRN
psychic: BDNF, LGI1
pias4: HERC2, PIAS4, RNF8, SIRT1, VHL
  protein inhibitor of activated STAT, 4.  (NCBI Entrez Gene Database, 51588)
lyssavirus: ACTA1, RAB5A
pap248286: ACP3, APP
wrist: BMP2, CNR1, COL1A1, TGFB1
tut4: LIN28A, TENT2, TUT4, TUT7
talus: HOXD10, MYH3, TNNT3, TPM2
  The highest of the tarsal bones and the one that articulates with the tibia and fibula to form the ankle joint. (BRENDA Tissue and Enzyme Source Ontology, BTO_0002354)
myonog: MYOD1, NOG
t911: DACH1, HOXA9, KMT2A
pf20: SPAG16, SPAG6
p325: JUN, NFKB1, SMARCA5, TRAF2
mammal: CRISPLD2, ODAM, SIRT1
p73p53: MDM2, RASSF1, TP53, TP73
plasm: CLEC4M, MTHFR
drb113: BTNL2, HLA-DQA1, HLA-DQB1, HLA-DRB1
bowenoid: CCND1, CCNE1, CDKN2A, PPARG, PTGS2, TERT
ssd: BRAF, NRAS
welander: DYSF, TIA1
perillyl: GSTM1, GSTT1
munc18a: APBA1, APP, STXBP1
astigmatism: FGFR3, PDGFRA, TWIST1, VAX2
  Unequal curvature of the refractive surfaces of the eye. Thus a point source of light cannot be brought to a point focus on the retina but is spread over a more or less diffuse area. This results from the radius of curvature in one plane being longer or shorter than the radius at right angles to it. (Dorland, 27th ed). (Experimental Factor Ontology, EFO_0004222)
mere: GLRA1, INS, PDCD1, VWF
trimethylamine: FMO3, IAPP, MYOC, PAH, TAAR5
  A tertiary amine that is ammonia in which each hydrogen atom is substituted by an methyl group. (Chemical Entities of Biological Interest Ontology, CHEBI_18139)
p023: IFNG, IFNGR1, IFNGR2
p52shc: GRB2, RASA1, SHC1
miniature: APP, GABRA1
flapping: AIRE, EGLN2

Collection: GeneRIF Biological Term Annotations
